NPAS2 (Homo sapiens): relations recorded in MSigDB transcription factor motif sets

NPAS2 has its expression controlled by ATP12A; CEBPA; ESR1; ESRRA; ETS2; FOXO4; HIF1A; HNF1A; HOXA4; MAZ; NR1H4; PAX2; PAX3; POU3F2; RORA [PMID 9012850, 24196956]; RXRA [PMID 9012850, 24196956]; SRF; TAL1; TCF3; VSX1; XBP1; ZEB1.